AKT1 (AKT serine/threonine kinase 1) (part 2 of 2)
Homo sapiens, KEA3, prePPI library

Content: binding partners predicted by PrePPI

Interacting proteins, continued:
AIFM2, TIMM9, RIMS2, ACVR1, RCHY1, F12, TCEA1, PPP5C, NPM1, FBXW11, ASCL2, PSMD7, ABITRAM, SLC15A1, DYNLL1, PDLIM5, CXCL9, LIN7B, LRPAP1, AIP, RHOA, IL27RA, NAV1, TRPM2, KCNIP2,
EPHA3, APPL1, PPARA, CERCAM, EPHA4, FBXO10, CAMK1, RAB7A, FGF19, PCDH8, PLEKHS1, BMX, PRSS8, CKB, USP14, SERTAD2, SYTL3, CALML5, SPAG16, MTA3, ANKRD9, THOC3, CDKN2C, CPS1, ANKRD23,
REPS2, FNDC3A, OTUB1, BNIP3L, LEF1, PSMB5, FNBP1, S100A14, LSM11, RHOG, STARD6, TTLL1, GLI1, CRK, SMAD3, EIF2AK2, FNDC3B, CDC37, AMIGO1, ERN1, RSKR, ARHGAP27, POLH, FGF21, NAA10,
SRPRA, HRAS, COL5A1, DLST, OPA1, FIS1, WDR18, MAP4K3, ADAMTS2, PNPLA2, TLK1, RAD23B, CDK20, P2RY12, PEX7, IL3, VPS16, FANCA, IGF2R, PLA2G5, SLA2, GIP, PI4KA, UBE2E3, PLSCR1,
JPH4, EGFL7, YWHAZ, PDPK2P, FRK, CMAS, FARP2, PI4K2A, CD44, GAS2L3, DRD5, GIGYF1, GAS2, EIF3M, GCHFR, FOXD3, ATG4B, HSP90B1, HSPA8, RPS6KA1, MAPK11, SOX10, CDC16, DNPH1, ITGB2,
SAMD4A, SEMA3F, RABL6, LHCGR, CDC25C, ARIH2, KCNK15, MARK1, PIGT, GABARAP, P2RX2, LGALS9, PEMT, AGRN, KCTD13, PRDM2, CACNB1, CDK8, RNF11, HNRNPD, SLC24A1, IRF6, TFF1, KCTD18, CD7,
ARHGAP5, CDH2, HOXA1, MMS19, STK38, MRPL28, DGKG, KCNQ1, SP3, FCER1A, ASH2L, HTR2B, SHKBP1, FGF1, ADAM15, TAF6, DDX1, PGF, VAV1, PRKX, ACAA1, PTOV1, CRACR2A, NUDT3, MOV10L1,
AP4B1, MAP1B, DNM2, ZFPM2, IL20, INTS3, NKX6-1, RAB5C, SLC19A1, HOXB7, RBBP7, SLC16A8, LBP, NEK10, ERCC3, BBS2, HDAC6, RAB29, DDHD1, ANKS3, MTSS2, DNAJA2, ATRN, TBCE, ADIPOR1,
VCAM1, SNIP1, CCN1, ATP1A3, GLCE, GNAS, VEGFB, CSNK2A3, GUCY2C, LCK, TPPP, RPS2, IL21, PIK3CA, HSPB6, ACAP2, NCBP1, ENPP1, PLK1, CTR9, FOXI1, RIPK2, CDK13, HOMER1, CDH4,
POU5F1, A2M, HIP1R, EIF4B, TBL1X, ULK4, NUB1, USP29, DGKD, PIAS2, FUT8, ADGRG2, EHD2, BDH2, ABL1, DRD3, PICALM, PTPN9, SCARA5, PHAX, WNK4, CCNF, PATZ1, GYS2, IGFBP5,
SMPDL3B, RRAGC, ADRB2, DSE, UACA, HEMK2, NUAK2, NPLOC4, PCGF2, LIPE, PEX5, RARA, CTSV, EVA1C, NTRK2, FOXP3, PLG, DHCR7, GJB3, RCVRN, ALG2, FUT3, CAMK2D, SRD5A2, FIG4,
ASXL1, NR1H3, CLSTN1, TCHH, TSSK6, ISYNA1, SLC27A1, CSNK2A2, CDK5RAP3, PLOD3, MLX, MBD3, DNER, CXCL6, NR4A1, HSPA2, HTRA2, SPDYA, GBX2, EXOSC4, DENND1A, BECN1, TAOK3, PLBD2, AGAP3,
PRKG2, CEBPB, SLC2A12, DDIT4, SLC38A9, STK16, PEA15, ANKRD13A, TUBB3, JAK1, CSNK1D, WBP2NL, CAMK2G, RNF40, LAMC2, CCM2, CLPTM1, KCTD15, PDGFB, DROSHA, PRP4K, FEM1A, PCYT1B, GDF11, PLA2G4E,
USP5, WDR77, TRIM24, ARHGAP32, DDX42, ATP6V0C, PLTP, DLX1, FYRD1, ALYREF, PRKCA, MUL1, DVL3, NSF, ARG2, PIK3R1, MIF, GNAZ, PPP2R5A, FASN, AXIN2, PAX7, KPNB1, BPGM, HDAC9,
MAPK8, MARK3, RNF180, INPP5K, INPP5D, LSM10, PEBP1, TBC1D19, STXBP4, PLAA, SLC11A1, HSPA4, RAB35, LCA5, GNA12, POLA2, SOX5, ELF5, HECTD1, RBCK1, SRPK1, EPHB3, EPHA8, HNF4A, VRK1,
SLITRK6, BCORL1, MDM2, MAPK8IP1, PEX2, CSF1R, ATP1A1, RPS6KA4, VTI1B, RPH3A, ERLIN2, AP3B1, CDKN1C, HCAR3, AAK1, SLC27A2, PSMD10, EHHADH, MAX, PIK3CB, GET4, GRK4, CNOT4, NR6A1, YES1,
SOCS1, RBM42, USP27X, NEDD4, CAND1, TERT, ANG, MASP1, TBC1D8, SMAD4, CDC42BPA, AGER, SUFU, ALX1, PNKP, PSME2, PHB2, STAT6, ITGA2, ATF5, TGFB1I1, BCL2L1, HHEX, BAK1, IFI6,
GIMAP5, DLL4, ECSIT, SEC14L2, CHST15, GHRL, CNKSR3, ATM, NSMAF, TBC1D2B, TACR1, ITGB3, ASB16, YWHAG, CNR1, MAK, RPL27A, PYGL, APC, KRAS, TPI1, STX12, UBE2N, PLAG1, RABGAP1,
ACTN1, ITGAL, PSMD13, WNT3A, PLSCR2, GNAI3, ZER1, BCL3, NAGA, MARK4, NRCAM, EIF4G2, NELL1, CATSPER1, SHC1, BCL9L, CUL7, ACAP3, PDP2, L1CAM, CISD1, ANXA1, TRAF3, TFCP2L1, PSMD12,
CTNND1, MSH6, ZBTB7B, PPP2R5E, CERT1, GLS, LMTK2, IGFBP7, KLHL22, SBK2, PACS1, RNF139, CISH, GNAI1, DAGLA, PTGS2, PLK3, HK2, TSSK3, CELSR2, STKLD1, KRT14, FUCA1, TNFRSF19, ELMO2,
BAZ1B, CYLD, KIT, RND1, SOCS4, VPS4B, CDH1, TGFB2, TRIP10, FCMR, TAB1, LRRC4C, IRAK3, USP30, RAB3A, DOK2, NFX1, PRDM1, RHOC, GALNT2, STAT5A, HIRA, MAP3K6, PRKD3, FKBP5,
PLAUR, DHX37, USH1C, STK11, UBE2E1, CARD19, DGKA, GIT1, SLC35A4, PPP1R3E, ABI3, PSMB11, ABHD5, USP51, ASZ1, ABCG1, IL18, TLE5, MACF1, SNAI2, XRCC5, SCN3B, SMG5, LGALS1, NFATC4,
MAEA, PTGES2, UPP1, RAB27A, HSD17B4, PSEN2, BHLHA15, IBTK, SENP3, MAST4, FBXL7, HSPBP1, SLC27A5, SNX13, FGF7, MAP1LC3A, TLK2, MAPK8IP3, BCAP31, VAV2, MAPKAPK2, DLAT, THY1, SLC38A10, MAPT,
CCDC85B, RIOX1, ARHGDIA, P2RX3, SPRY4, B3GNT8, METAP1, EPHA10, CYTH2, NR1H4, DNM3, NUMA1, NKTR, CXCL16, CCL22, YWHAQ, NFKBIA, HBB, OPHN1, UBE2D2, SLC25A3, FGD2, EHMT2, SNCB, EIF3B,
HTT, SOX8, NUMBL, LMTK1, BDNF, NUDT4, TCF25, RGS7BP, VDR, H2AX, PFKFB1, AGT, GATA1, USP10, CLK3, MYL2, FKBP15, NR1H2, CAV3, CDC20, AJUBA, NOD2, CDK5, AURKAIP1, RB1,
MET, NUP133, OSM, DNAJA1, DND1, COL18A1, RIOK1, UXS1, CLK1, PITPNA, CACNA1A, MRPL9, TMCO6, AMHR2, TRPC1, GAPDHS, GALC, WEE2, ANKRD44, DDR1, PSMB4, SLC30A5, ANKRD54, PTGDS, HDAC2,
STAT1, TBC1D9B, ACSL1, RBM22, TP73, CAV1, CAMTA2, MRPL12, GABPA, IL26, RAPGEF1, CASP3, CCNY, XRCC6, OPRM1, LHX6, TOMM40, BABAM1, ERN2, MYOF, GCKR, EDA2R, RGS11, CAPN5, NDUFS3,
SOCS5, TNKS, APLP2, GNAL, PCSK1N, CUL2, ANKRD13C, KCNN4, SRPX2, SEMA4D, KCNK3, MEPCE, AIPL1, SEC24C, DUSP12, TIMM50, MYC, CST6, ABCG4, SPSB1, NKX3-1, TFAP4, PHKG1, FOXJ1, PTPN2,
RAD54B, ALG1, MAST1, MFN1, NFE2L1, SH3PXD2B, TRIM21, DGKK, EIF4E2, NR4A3, FAAH, CCS, EIF2B5, GLYR1, HS6ST3, CCK, VAMP2, MGAT1, SPRY2, BMPR2, CDC23, PLAC1, ASB6, SULT4A1, ROCK2,
FAM110C, EIF1, ZP3, LRSAM1, OSGIN1, APH1A, AHSG, SUCLG2, EXT1, SP1, UHMK1, IGFBP2, DCAF7, GALNT3, SIRT1, TNF, KMT2E, PEX1, AP1S1, PPBP, SNAI1, GGA1, UBE2A, NFKBIE, MRPL43,
EGLN1, PDE3B, LPCAT1, POTEF, MAPKAPK3, ATP6V0A4, CYB5R3, PHKA1, IFT52, PEX19, MAP3K1, CANT1, ASB18, TLR4, ADCY9, BCOR, SPP1, FGFR1, SLC25A10, PLA2G2D, DYNC1I1, TP63, FRMPD4, HNF1A, APP,
HMOX1, NIBAN2, DBH, GRPEL1, PKIB, HRH4, FLT1, KCTD20, TRNAU1AP, F2R, NDP, TNRC6B, GRB7, MTIF3, GRIN2B, HNRNPA1, EPHB1, F2RL1, NDUFA10, ITM2C, CDK12, PLCE1, ATF4, SPTBN4, OSBPL6,
CAPN10, LSG1, GH1, SQSTM1, SRPK2, DNMT1, GABPB2, PPIF, CTNNA2, IL20RB, THOC1, STK39, IAH1, PLPPR4, FADS3, PKIA, MAG, PFKFB4, PLXNA3, CASP1, NPFFR2, PRKCG, TCL1B, SH3GL3, SMAD6,
NEK5, MNX1, SHOC2, TICAM1, ARHGAP6, LDHC, DBN1, FTMT, CALCRL, GGA2, FSTL3, ANAPC4, PRICKLE1, LCP2, SCN11A, STEAP4, VPS51, EIF4A1, CSNK2A1, PAK4, BDKRB2, LMTK3, CSF1, ATF1, CGRRF1,
MLPH, PSMB9, OGG1, ATP1A2, CSNK1E, ERBB3, SLC8A2, BMP1, CD36, HOXA6, PRODH2, SH3D19, TBX3, GULP1, SPHK2, VPS26B, ALX3, TWNK, FEN1, SLC16A4, DGCR8, SMPD3, SYNJ2, STK17B, TRAF7,
CEP43, DRD2, WNT1, TAF9, CASP14, PSMD3, DOK4, F2, SEPTIN2, KCTD11, PICK1, UNC13D, IP6K1, PRKAG2, NPTN, SOX9, CD27, BHMT, ABCA12, MALT1, USP2, CCNI, UBE2Q2, SUN2, KHDRBS1,
ANGPTL3, GIPC1, SSBP1, MECOM, IGF1R, DNAJB1, OLA1, PLA2G6, CCNB2, NENF, HIPK2, TNFRSF1A, IRF3, ZFP36L1, RPS6KA3, ANKMY2, USP1, LXN, AXIN1, PPP1R12C, PRAG1, WDTC1, NCSTN, PLAU, NOSIP,
ADAMTS1, ELK3, CBLL1, STAR, UCHL1, TBC1D7, RARG, CELF4, TAL1, RAB5A, RGS4, SPR, SYT6, NR4A2, TNRC6C, ABI2, ECH1, BCAS3, COPG1, ARHGEF2, SCYL1, USH1G, GDNF, PABPC4, TSG101,
NLK, SCYL3, NR2F1, MASTL, NOBOX, GALNT10, ATP2A2, MDH2, SCN1B, IL2, ABCA2, ARPC1B, GIT2, EIF3K, POFUT3, CETN1, FGF2, CD81, EFNB1, PKIG, CALML3, DDX5, GNB3, PXK, MIP,
CCNT2, LEP, ALDOA, PACSIN1, TLR3, CHST3, ACADVL, HKDC1, ACBD3, HAO1, ABTB1, ZBTB17, GDF6, SRY, SYTL1, PPP1R12B, P2RX5, AQP1, CDC42BPG, OPN1LW, AIDA, CRTAM, XRCC3, ITGAV, MPRIP,
MAP3K3, IL6R, RBM15, BAIAP2, AURKC, RGS9, DNM1, EDF1, PPP1R3B, STK35, WRN, MAST2, TSNAX, HES1, PYDC1, ASMTL, C2CD3, UBE3A, GPS1, GSC, ARFGAP3, EPHA6, CD74, RNF6, TRIB2,
FANCC, NCKIPSD, PKD2, ACR, MRPL49, EIF2AK1, EXTL3, LASP1, AR, PLAGL1, SMAD2, MMP9, BMPR1A, NRK, WNK2, HOXB5, SAMM50, INPPL1, UBE2G2, LEMD3, CARD11, MTMR3, UBE2D1, APBA3, NCOA4,
IGF1, RYK, TEK, AURKB, FRMD7, CXCL1, CCDC88A, PAK5, KRT15, ARHGEF1, STK24, ASNS, ARHGAP26, SIX4, EOMES, TLN1, ADCY4, PBRM1, EPSTI1, PAF1, TGFBR2, PLEKHG2, ELMO3, SLC2A4, RIC8A,
ADORA1, IQGAP1, RAD9A, MLXIP, PLXNA1, NRTN, SESTD1, PPAT, NLRP12, AGAP2, OXTR, MAP3K19, CLK4, CLIP3, PODN, CD28, RNF115, LRP3, NFE2L2, ZEB2, ATG4C, CUL3, CKS1B, PHIP, UBE2S,
CASP9, STK25, TRIO, AGPAT1, CDK9, RASA1, NGF, CDC7, GAB1, CDKN3, CEP57, RALGAPB, TRPC5, TUBB, FBXO31, CXADR, TNFRSF12A, TDRD1, NSD3, SHB, STARD5, DHPS, ACOX2, GREM1, EIF2S3,
PPARGC1B, SLC4A2, TAPBP, PSMA4, PBX1, MAP2K4, DBF4, CDK16, CAMK4, CYP27B1, HK1, TNFRSF13B, MYLK, TRERF1, FZD5, ST6GALNAC5, APBA2, HTR2A, SCN4A, NABP2, HK3, SIAH1, MAPK10, AKAP6, B4GALNT1,
AVP, PSMA3, CAMKK1, EZH2, EDA, MERTK, RAB5B, NAB1, NOX1, MAPK3, P2RY1, SLITRK1, CTSH, SEMA3C, CYB5R4, RPIA, CPT2, NNT, WDR44, PYGO2, NR2F2, JAG1, GATA4, BCAT1, TMX4,
RAB3D, AANAT, USP21, ADGRE5, SCN5A, GADD45A, ATP4B, USP13, AURKA, TBK1, ANKRD27, ESX1, HOXD3, TPGS1, EEF1G, SEMA3A, ZNF691, GGCT, YAP1, EDEM3, MAPRE1, FURIN, GFPT2, APOE, CARHSP1,
ADCK2, PLD3, NDUFAF1, USP22, KSR1, ITPR3, LPAR2, PRDX1, DAPK3, HOOK3, MICALL2, OXSR1, NFKBIB, PYGB, SNX15, PPM1D, OSBPL7, SARDH, SIK2, CDKN2B, CHD7, SOX2, TNC, EIF2B2, PLOD1,
KDM4B, DMGDH, MAN2B2, DDX11, POR, ANKFY1, RPS5, HTR1A, ASB1, IL13, PIM2, PSMC1, PRKD1, GNA13, H2BC11, HDAC7, HMOX2, CAPG, UBE2V2, SMARCB1, LETM1, GNB1, DCTN1, ADIPOR2, TRPM8,
LPIN1, PSMD2, VPS33B, GFUS, RHOU, ADA, ANKIB1, DYNLRB1, RPL23, TANC2, TRIM13, TRAFD1, PPP1R16A, FLNA, ASPM, S100A9, CDK2, ZFYVE9, CCNA2, NR0B1, TSPO, TRIOBP, PDGFRB, MLXIPL, PLXND1,
PPP1R16B, MKNK2, SMAD7, ABR, RIPK3, M6PR, PLXNB2, TOR1B, CLPS, ACTA1, PAK1, PLD2, UBOX5, HLCS, BLM, RPS3, CACNA1F, ADD2, PGAM1, USF1, PLEKHA8, PLEKHG5, FASLG, TFG, CD40LG,
PRKAR2B, PASK, CELSR3, POMK, PSMB8, NPAS4, NLE1, UBE2M, CDC42, SOX18, KRT36, MOB1B, TRIM36, RAB4A, CABP4, THRA, PRKCI, MAST3, AGAP1, SLC8A1, REST, TSC2, NDUFS2, BUB3, CD1D,
SRC, PTEN, TIMP3, DGKQ, AARS2, RHOH, PABPN1, DLG1, NOG, NOS2, MIF4GD, DAGLB, NAPEPLD, YBX1, ARRDC1, LEFTY2, DDX39B, RNASEL, PSMD14, ATP1B3, UBE2G1, EGFR, BAG3, MAPKBP1, SOS1,
ATP9B, SPACA3, ADIG, DMAP1, PIWIL1, YWHAH, VTI1A, NF1, ABCG5, FRRS1L, STK36, KAZALD1, TRIM15, GRM1, ATP1A4, PRLR, BIRC7, ACER2, SORBS1, PKNOX1, TRRAP, GDF9, PPP2CB, ARPC1A, MMP14,
MCM3AP, ACE, ABTB2, RBPMS, HAO2, SGSM2, PI4K2B, TAOK2, PSMC2, GAS7, RAB8B, DLX6, EEF1D, PHLDA3, MTIF2, FBXO4, JUN, BMAL1, SOCS2, MAP3K9, ATP10A, DERL2, USP46, CCL17, CSGALNACT1,
HDLBP, PRKCB, RALB, ZDHHC13, MAS1, SHBG, SLC6A6, KIAA1217, GPAT4, NDUFS7, FOXM1, CASP8, LCAT, CIAO1, CCBE1, APOA5, RET, P4HA2, CDHR2, GBF1, ZNF106, NKX2-6, IRAK1, MTA1, RNF8,
EDN1, NKX2-5, TAP1, PIK3R2, R3HDM4, SIX2, PTPRU, SCEL, CHRNA7, UBE2D3, MGRN1, EIF3E, APPBP2, PARP1, IL24, RPS6, NCOR2, ADRB3, ANGPT1, PKD1, OSBP, IGFBP3, CHST10, XPO6, EPN2,
H1-9P, TNK1, NTRK1, RASGRF1, FOXN3, RTN4R, KLK7, CD276, HSPB2, SERPINB5, HIP1, WEE1, DCLK2, CUL5, SLC35C1, STIM2, RIPK1, KDELR1, DOK1, PLB1, KCNK9, AGFG2, KRT10, LLGL2, NIBAN1,
HS6ST1, RANBP2, ADORA2B, PTPN14, TRAPPC4, OGFR, SPRY1, HDAC1, LPAR3, FICD, UGT1A7, ARNT, LRP6, MAFG, PLPP1, HUS1, SP100, STX18, CPEB2, TBX15, TNS3, DTX1, ARRB1, AIFM3, CETN2,
HRK, PITX3, BAP1, CLN6, LEPR, PRKRA, PRKDC, TNKS2, RUBCN, DOCK7, DHX38, UBE2C, KIDINS220, BMS1, CARTPT, GALNT7, KDM1A, PPP2CA, ABL2, KCNJ6, CHID1, USP19, SH2B3, IL13RA2, TP53,
PEX6, AKT3, FOXO1, TBX1, FBXW4, BRSK1, ARFIP2, GADD45B, XPO7, TOM1L2, FITM2, GCM1, NTRK3, ANKS6, CTIF, TIE1, PPP3CB, NEK6, ANXA11, PON1, MOS, B4GALNT2, PSMC4, G6PC1, DCLK1,
FLG, BRS3, YRDC, PTPN21, HOXB13, FEM1B, IRS2, PPP6C, DUSP16, NR2C2, LAMB1, ALMS1, SKI, IMPDH2, PNPLA6, GABPB1, CDK5R1, CALR, TP53BP2, ELANE, KCTD5, CARD9, SOX17, PTPA, GAA,
PPP1R13B, KAT6A, STK38L, USP36, DRD4, CLASP2, COPZ1, DAZAP1, SGK2, TRAF3IP2, TOMM20, RNF126, RPGRIP1L, SCN10A, DUSP22, H2BC18, AKT1, IGF2, GPI, JAK3, AGAP7P, ACOT7, MAPK7, AGTR1, CLTCL1,
PHKB, NOL8, NCK2, SRD5A3, ADCY3, PIK3R3, DFFA, DCC, NCK1, KLHL10, ETS1, SPINT1, SEMA4C, PDK2, ING1, JAK2, TBC1D30, GHR, ASB8, ADAP1, CUL9, IBA57, SHC3, PREX1, CD63,
GOT2, DNAJB6, FGF3, RRAS2, HERPUD2, SOCS6, PPP3CC, DTL, RAN, UBA1, DAB2IP, NRBP1, PLA2G4A, KCND3, EMD, RGS17, ABI1, TTK, WRAP53, IL16, INSR, CDK2AP1, ELF3, EEF2, MRPS18B,
THBS1, FUT9, PFKFB3, VTN, NODAL, EIF2D, GJB5, ECD, ARFGAP1, MAP4K4, CD2AP, FANCG, LIN28A, ADRA2C, PPP2R5B, PRKCQ, MLH3, DEF6, ERP29, FGF4, NPY5R, N4BP1, EYA1, BIRC6, ANAPC7,
SORL1, DOCK1, ATP5F1D, XRCC4, SH2B1, PTPN4, P2RX4, LALBA, PTK6, CARD8, NTN1, FBXO6, GLE1, LMX1A, IL1A, ARFGAP2, PRKAA2, MOK, ESR1, TLR2, KCTD6, ATG16L2, CASC3, S1PR1, SDHC,
RBM8A, KCNV2, ERBB2, NFATC3, TANC1, NOS1, HSPB8, TNFRSF1B, OTX2, FADS1, PDZK1, PLEKHA1, INVS, JUP, SOAT2, NOTO, CIAPIN1, PFKFB2, BTK, PTCH2, SLC35D1, MEF2C, INS, PRKCSH, HERC4,
GYG1, FOXC2, SPSB4, RPTOR, ICAM1, HDAC3, PKN1, DZIP1, PRDX3, TTLL6, CHUK, COQ8B, SFPQ, TOM1, INF2, RPA1, SMURF1, CDKL1, NRBP2, AP2M1, AMIGO2, HSPA5, RAD54L, PSMA2, CDK3,
TEP1, ARID1B, LMNA, MTCH1, OTP, B4GAT1, VPS54, OSBPL9, NMUR2, SH2B2, UBD, E2F4, TIMP1, PIWIL2, CHSY1, GABBR1, TIMP2, COPA, CERS5, FBXW5, SDHAF3, TGFBR1, EMX2, KPNA6, EEFSEC,
NOTCH3, USP11, PRKACB, WNT4, DNMT3B, CASP2, MADD, CERS6, MTCP1, THBD, CDKN1B, PLA2G3, IDH3A, DUSP3, STRN4, RBP4, C5AR1, CST3, MAGOH, JARID2, APOA1, ITGA4, ANKRD65, NINJ1, AQP7,
PDCD4, GSTP1, GYS1, RNF13, TARBP2, TAX1BP3, TYK2, SORBS3, DVL2, FABP1, VAPB, TRAF5, SMARCC2, PLA2G4B, PRDX2, EFNA1, MARK2, SLC35D2, IP6K3, SLC37A2, NXT1, CDK14, RTN4, LDLR, ERMP1,
BRF1, MIB1, PTGDR2, PTAFR, CDS2, REV1, BBS7, TRIM32, CCNE2, ABCF1, JAKMIP1, GTF2F1, SPAG9, KPNA1, IGBP1, HDAC5, SNX6, ITGB1, DAZL, SH3BP5, MRE11, ITK, MAP3K4, WDFY1, BARHL1,
UCKL1, UBE2L3, GPD1, GRID2, KRT18, NUAK1, PCSK9, FOXN1, SH3GLB1, APBA1, FOXO4, AQP2, DUSP8, SCMH1, H1-6, SOD2, EPHA5, TIMM44, CPT1A, VAPA, PSMB2, PLCB2, DCDC2, OPRD1, PACSIN2,
RBM15B, XRRA1, GDI1, COPE, TNFSF15, TNFRSF11B, WFS1, KDM5A, FGD6, LRP5, GNB2, NEK2, HOOK1, TTLL3, REC8, SORD, ADCK1, NECAP1, AGFG1, KRT19, WNT10A, CCNG2, SLC26A8, PCDH12, CUTC,
PSMB3, SIRT6, FOXE1, RAC1, ACOT11, ACSL4, MAP3K20, APCDD1, SMG6, RAB15, MCHR1, CCNYL1, GHRH, PPM1G, ALG12, TMEM123, GHRHR, ITPKB, PAX6, CLIC5, ALDH3A2, RAB8A, NISCH, IQSEC1, EHMT1,
GFER, BAD, GLI3, EHD4, KRT9, FGF23, NOD1, VEGFA, ALDH1A3, NDUFA9, IGHMBP2, TBC1D9, SOCS7, PSME3, CCND1, B3GAT3, FKBP1A, IRAK2, EDN2, KHSRP, G6PD, TLE1, MTPN, IMPACT, HOXB2,
CREB3, SLC35A2, BOP1, EIF2B4, DAB2, DUSP10, TNFRSF11A, PBK, HSP90AA1, ARAP1, SIK1, PNCK, IL12B
